microRNA set: negative regulation of MAP kinase activity
Species: Homo sapiens
Database: miEAA, miRPathDB GO Biological process mature

microRNAs (6):
hsa-miR-107, hsa-miR-4791, hsa-miR-1277-3p, hsa-miR-3201, hsa-miR-103a-3p, hsa-miR-126-3p
